Organism: Mus musculus (genes given as human orthologs)
Source: Harmonizome dataset Allen Brain Atlas Adult Mouse Brain Tissue Gene Expression Profiles
Set type: tissue
Association: gene-tissue associations by differential expression of gene across tissues
Measurement: gene expression by in situ hybridization

High expression (361):
INAVA, NDUFS3, LAPTM5, SREK1, RLN1, PDS5A, RAB28, ADRA2B, EZH1, MED17, TNF, BZW1, DGKA, RETSAT, NUDT13, LY6D, EHD1, VPS45, RCC2, MARCHF11, WIPI1, CYP7B1, SF3A3, CIITA, RASL10A,
EIF3H, SARS2, PABPC5, TAB2, CTSA, GPN1, SPO11, TDP1, RPRD1A, MRPL3, MTCH1, MIB2, SBF1, NPRL3, RFX6, REEP2, PPP1R11, RSL1D1, MAP3K14, PLCD3, SENP2, NSUN7, LCT, NARF, CLP1,
SLC66A2, NPR2, CDC23, AGXT2, TBC1D22A, ZNF726, CDC40, UBALD2, NSF, CHORDC1, C19orf18, TDO2, MPI, C1QL2, SIN3B, SERPINI2, SYS1, ZBTB17, CERS6, TANGO2, LZTR1, CLVS2, NELL1, SLCO4C1, UBE2D1,
PROX1, NGRN, C1orf50, FBXO24, MCOLN1, PIAS2, CCBE1, MECOM, TRIM11, SRSF10, BCL7A, ABCC4, MAP7D3, DDX31, INVS, GTSF1, MVP, CARMIL1, PPIE, ZNF606, KLF13, VPS13C, STXBP6, KLHL22, TIAL1,
DDX41, FBXO21, ST18, BLTP2, COPZ2, FFAR3, CEP57L1, FCER1A, FBXO25, ELMO2, ANKH, TRPC6, KRTDAP, FNIP2, TAF1A, SNX15, MYO1H, BPTF, PHIP, MCM6, SP1, ADGB, TNFRSF18, SENP3, THG1L,
LYG2, LRFN5, VGLL2, SUPV3L1, FYCO1, IFT20, ATXN7L2, SLITRK3, HPN, PRDM5, IL1RAP, DHX40, RNF8, UBXN1, PRC1, GID4, IPPK, PJA2, TANC1, TTC13, MPHOSPH10, ARSJ, ZSWIM4, SLC4A7, CHCHD3,
CRY1, METTL15, ATL2, EYA4, CXXC1, SEC24D, ZNF558, LRRTM4, SIRT1, CSF2RA, CDH19, YBEY, RANBP6, KIAA0232, RXFP4, CRLF1, RRAS2, CENPI, SYDE1, SH3GL1, MOS, CRYGD, FAF2, KLHL32, NOL4L,
GPR151, SLC7A14, TTC27, BTBD16, RNF141, GPAT3, PPAT, SPON1, SLC25A42, DSP, KRT5, FXYD3, UGGT2, RPL18A, DDX4, PKIB, CCAR1, DPT, TTN, STON1, ARL2BP, WDR43, SLC25A51, OR52B2, WDR12,
TMEM258, DDX59, CCR10, KCNJ11, DCAKD, DNAL4, TNFRSF25, ERCC6L2, POPDC2, GLIS3, SNRPA1, BBS10, EMG1, EPHA7, PROS1, SHPRH, DSG4, MGAT3, CYB5D2, TTC36, ZCCHC18, GDPD4, CD2, FAM162B, HTR4,
PIKFYVE, CCDC85A, TTPA, SLC39A6, STBD1, PUF60, GFRA4, GON4L, MEIOC, SLC38A5, SLC25A34, TCP11L2, DBNDD2, GPR160, UBP1, SHE, MECP2, BANF1, BTN2A2, SSRP1, RPL27A, OR10A2, ARCN1, RNF19A, PSMA1,
U2SURP, PCMTD2, SIPA1L3, TOGARAM1, CXCL6, SPATA25, SNX4, GPBP1, FPGT, OSMR, DYDC1, RBPMS, UNC5A, SORBS1, FCRL1, ZCCHC7, OR14J1, NCAPD3, SNTB2, DTD2, SAFB2, NTNG2, NTF3, PAX3, PCGF5,
SFTPD, SMARCD2, HDAC1, OLFM4, PSD4, POU4F3, AKR1C4, AP1S2, TASOR, LMTK3, SLF2, MSR1, YWHAE, RNF122, FABP4, DCPS, PDZD11, SPRY4, WDR91, PCGF6, AGO2, SPATA2, PPFIA2, RINT1, UNC45B,
TRIM32, TNFAIP6, LYST, SMARCAD1, NXT2, CBFB, MRPL24, ENAM, COQ8A, ARAP3, F2RL2, RNF4, RBL2, DTX3, GARIN5B, ADAMTS20, SPIDR, TUFM, MS4A3, IL10, UNC79, DNAAF19, IQGAP2, AMTN, LMNB2,
HDGFL2, TSPOAP1, NFKBIB, TSPAN32, GTPBP10, IFITM5, GDF15, LRP6, TNC, ZFTA, NT5C1B, PRKAG3, SH3BP5, C2CD4C, MINDY3, FUCA1, FHIP1A, DHX32, RDH16, PRDM11, PRDM2, WFDC8, EIF3A, OR5AR1, PFAS,
RHBDL1, TCF12, STX5, CHD3, CTSF, ATP7B, CBFA2T3, FAM161B, ACE2, KIAA1191, MARK2

Low expression (259):
ADAM11, NME8, AP3S2, FGF6, GLMP, POLD2, CFAP58, EPB41L5, CD320, ALKBH1, MTHFD1L, SNX5, AKR1C3, TRMT10A, TEX12, GPRIN2, LRRC72, UBL4A, COX4I2, TADA2A, DNASE2, SLC35F6, GMDS, ITGAD, SLC45A2,
CCN4, RAB22A, C1orf74, TAP2, DHH, ADM, SYNC, ART3, S1PR4, ERMAP, MYBPC2, LGALS3, LYPD4, SH2D1A, NRAS, GABRA6, FRG1, FAM76B, ABCB4, ZSWIM3, ZRANB3, CA13, CTLA4, ZCCHC4, TAS2R46,
CFAP68, ABHD2, TBL1X, HSF2, CENPH, NSMCE1, NUAK1, DMP1, CD200R1, SUPT6H, CFAP418, ALPG, DPH6, PKP3, ANXA4, L3HYPDH, HOMER2, CLYBL, CLCC1, FEZF1, BCHE, HAPSTR1, ALPK2, GCNT1, OAS1,
HSD17B14, CRH, MCM9, SLC44A4, CCKBR, PADI1, BCORL1, TAS2R13, EMCN, MYCT1, ADH1C, CRIPTO, ACCS, PCSK9, MRPL32, ADAM32, MS4A6A, C17orf67, KPLCE, FOXD4, ETNK2, VPREB3, HSPB2, CCR9, SRBD1,
ATG12, SENP1, D2HGDH, CCRL2, CREB1, CD86, SLC67A2, STEAP1, MORC4, CFAP20, TREM1, COL7A1, SLC41A3, PDIA2, ZDHHC13, BTN1A1, SP7, ACADSB, ACADS, CREB3L3, CHST4, PID1, CXCL10, NPHS2, GSPT2,
RC3H1, ZFP42, TM6SF1, RPP21, CHRM4, TXN, TIMD4, B3GNT4, EPS8L3, CFAP65, MGMT, PRKAB1, ZNF618, GNPDA2, TOR4A, SLC44A3, NBEAL2, HTR3A, MRPS23, CNGA2, B3GNT7, CXCL16, SEMA3A, SNRNP27, MEP1A,
TLX2, ACOT8, SMC1B, BCR, ABCC6, PLBD1, CDC42BPG, CCDC54, RBM44, CCDC63, GNG5, ARHGAP5, HMOX1, EPX, FFAR4, ARMC12, SYDE2, ZBP1, ARHGAP26, ADAM19, EIF4EBP3, ERAS, ZBTB21, ZMYND10, ADTRP,
NIBAN1, COL18A1, RCC1L, EXOSC6, MAPK15, CRP, RPN1, LMX1B, NFIL3, HEATR6, PUM1, DLX1, SLC2A8, ROPN1L, TMEM97, RASSF7, C6orf118, PPM1D, UBXN7, KIF12, PUS3, DEPP1, MCRS1, TERF1, GAREM2,
CCL1, REX1BD, PCDHA6, SHQ1, TEX22, CALR3, CHRNA1, CCL22, ZBTB22, PEX5, SLC33A1, KRTCAP2, DENND3, TMEM117, TMEM53, CPAP, C10orf88, OR11L1, EPB42, PCDHGA2, HM13, PAICS, SNRPD2, TLR6, FOXD3,
OGG1, DBT, SHCBP1L, UBE2F, RBAK, ANKRD60, RLIM, MPO, CDCA2, CCDC32, PON3, DIO3, RHEBL1, BTK, PAFAH2, H2BC10, RAB7A, SP8, SCAMP4, DNASE1L1, MUCL3, GEMIN4, SLC25A31, ZNF446, DMRT3,
ODF2L, FAM124A, OR5A1, MEPE, CPXCR1, SARDH, ACACB, NIPSNAP3A, KCNA10

Gene set: reticular formation of JcPL
